# establishment or maintenance of cell polarity (GO:0007163)

Organism: Rattus norvegicus
Source: miEAA, GO Annotations indirect mature

microRNAs (1):
rno-miR-124-3p
